# Gliclazide Action Pathway

Organism: Rattus norvegicus
Source: SMPDB, Enrichment Map gene sets
Note: members projected from human orthologs

Genes (6):
Abcc8, Cacna1a, Cacna2d2, Cacnb1, Ins2, Slc2a2

Identifier: SMP0000461
